Organism: Homo sapiens
Source: Harmonizome dataset CCLE Cell Line Proteomics
Set type: cell line
Association: gene-cell line associations by differential expression of genes across cell lines
Measurement: protein expression by mass spectrometry

Genes (346):
SAR1A, MYL3, TNK2, CRYBG2, PANX2, PRKACB, PLPBP, CAPS, ANP32E, OBI1, C1orf122, ABRAXAS1, STMN1, TK1, MXRA8, PDLIM7, UBE2D4, SURF2, NAA40, CEP164, PDLIM4, RMI1, RNASEH2B, CNKSR2, GTF2H1,
APIP, DCTPP1, ZNF22, TRIM3, TRAM2, UBAP1, SUMF2, SNRNP35, THUMPD2, DUSP4, COX7B, WDR75, PLAT, SLC7A2, MLLT11, LIN28B, KHDC4, PRPH, LZTR1, PPP2R3C, DDX5, EIF4G2, AIF1, CWC22, ZNF629,
IRGQ, TAF1C, NUP88, HAUS7, TFE3, C1R, NUDCD3, CEP128, JPT1, ACTBL2, TNRC6B, FEM1B, TAF6L, PTBP3, STN1, SRP72, EPS8L3, MAPKAPK2, DENND4B, IFNAR1, COMMD2, BABAM1, PRTFDC1, CHCHD7, RNF40,
USP1, SPRY1, ANKRD26, ADD1, GID8, ZNF609, AP3M2, ZFAND5, TRIM8, REXO4, GFPT2, LARP4B, CSRP3, SFXN1, SFN, PSMC3IP, NAP1L4, PAAF1, LMBRD1, PAXX, EIF3D, UPF3A, FTH1, ESYT1, ZC3H14,
RPUSD2, SPTBN1, HSD17B7, COL7A1, PHF20, LAMB1, PLEKHA1, PTMA, OGFR, TMEM179B, HLA-B, SIAH2, ATG101, TCF12, ARHGAP11A, TRAF2, DENR, FRMD4A, ZSCAN18, MRTFA, HNRNPUL1, LMNA, MDM2, GATAD2A, MTREX,
DDAH2, PARK7, HLA-C, NIPAL1, CNN3, CNOT4, ELOB, DHX57, CBR3, SFMBT1, SAMD4B, MINK1, ARRB2, ZDBF2, ACAA1, COMMD7, UBR2, CDV3, UPRT, SLIT1, CNOT7, BRCA2, WIPI2, RPAP3, DARS2,
ZNF777, HDAC3, SLC26A6, TTC9, CCDC117, DDX6, CERS4, TTC9C, LRBA, PRKCSH, SLC4A1AP, NELL2, LPIN2, PLCG1, STMN2, WRNIP1, ENO3, SCN11A, ESD, EIF4B, MRFAP1, SLC30A1, SENP6, TOLLIP, KITLG,
SFT2D2, MRPL37, TMEM219, HSPH1, TBCD, SH3BGRL, DTWD2, FZD2, APPL1, METTL26, GTF2E2, RELA, DSCC1, PPP1R12C, RPS3, ASPSCR1, COG7, BCAT1, DDIT3, PHF10, UFC1, AMPD2, ITGA4, MCTS1, PCGF6,
LSG1, PUF60, HADHA, VTA1, UBE2B, CHORDC1, TSPAN14, TSC22D1, TOR1B, RANGAP1, GPX3, SRGAP3, CDC25C, RANGRF, APOL2, ARF5, EIF1AD, SPTBN2, ACACA, CDK5RAP3, MGAT1, FRMD6, KDM1A, TMEM209, RAD54B,
TMEM208, RPS6KA5, UBAP2, GNL2, DBNL, RPL28, AASDHPPT, YAE1, GYG1, SACS, ZNF446, SOD3, ENAH, DEGS1, ANKRD52, KRI1, HSPA9, TBCEL, PDE6D, GGPS1, PDCD6IP, NDRG2, STARD10, DCUN1D1, CERS6,
CTSC, TMF1, GOLGB1, GUSB, HAUS2, SUGP2, CRTC2, MAPRE3, REXO1, RBBP7, TBCB, MIER1, DFFA, ELF1, KIAA1143, ATP1B3, FCGRT, LPXN, SDCBP2, CD38, PITHD1, ACO1, MRM2, SHKBP1, ARFGAP3,
NUP214, SSU72, CAPG, PSMB8, BIRC5, PLA2G4A, LIN37, SQSTM1, POFUT1, WASHC2C, ITSN1, ALKBH6, MTFR1L, STK11, BIN3, HGFAC, SQOR, ARHGAP17, CSTB, HASPIN, TRIP4, RABL3, CASP7, MYL9, RAD23B,
OARD1, CNPY3, LARP6, XPNPEP3, RPS21, ILK, KSR1, DAXX, PBRM1, IP6K1, SIRT5, SNX14, ARL6IP1, MVK, TUBA1B, FHIP2A, MAP2K7, HINT1, SH3BP5, DYNC1LI2, LIMD1, WASHC5, CHCHD3, POLR2M, UAP1L1,
KHK, DNAJC10, NEDD4, DDT, COA4, CD274, RC3H2, STUB1, RBM38, TBC1D2B, MYL6, CRIP1, TNPO2, ITGB2, PCLAF, S100PBP, SNRNP40, PTGR3, SEPTIN9, HGH1, B3GNT2

Set: NCIH1573_LUNG
Lung Adenocarcinoma cell line (Cancer Cell Line Encyclopedia)
Link: https://depmap.org/portal/cell_line/NCIH1573_LUNG
